# antigen processing and presentation of exogenous peptide antigen via MHC class II

Organism: Sus scrofa
Source: Gene Ontology annotations
Aspect: biological process
Evidence codes: IBA biological aspect of ancestor; IEA electronic annotation

The process in which an antigen-presenting cell expresses a peptide antigen of exogenous origin on its cell surface in association with an MHC class II protein complex. The peptide antigen is typically, but not always, processed from a whole protein.

Genes annotated directly (3):
- CTSS (cathepsin S): involved in, IEA
- PIKFYVE (phosphoinositide kinase, FYVE-type zinc finger containing): involved in, IEA
- SLA-DMB (swine leukocyte antigen complex, class II, DM beta): involved in, IEA

Genes annotated directly: involved in, IBA (6):
B2M, HLA-DOB, P15980, P15981, P15983, SLA-DQB1

Identifier: GO:0019886
Synonyms: exogenous peptide antigen processing and presentation via MHC class II
Parent terms: is a antigen processing and presentation of exogenous peptide antigen; is a antigen processing and presentation of peptide antigen via MHC class II
